Gene list: positive regulation of cell communication (GO:0010647)
Species: Drosophila melanogaster
Database: FlyEnrichr library GO Biological Process 2018
Set type: genes annotated to a Gene Ontology biological process

Genes (14):
- Cals (Calsyntenin)
- cv-c (crossveinless c)
- dimm (dimmed)
- dor (deep orange)
- Fife (fife)
- Flo2 (Flotillin 2)
- Hrs (Hepatocyte growth factor regulated tyrosine kinase substrate)
- mop (myopic)
- RhoGAP92B (Rho GTPase activating protein at 92B)
- Rim (Rab3 interacting molecule)
- Snx3 (Sorting nexin 3)
- sona (sol narae)
- Vps35 (Vacuolar protein sorting 35)
- wls (wntless)
